Organism: Drosophila melanogaster
Source: FlyEnrichr library GO Biological Process 2018
Set type: genes annotated to a Gene Ontology biological process

Genes (9):
SdhCL SdhB SdhBL SdhD SdhA CG14757 CG12895 SdhAL SdhC

Gene set: mitochondrial electron transport, succinate to ubiquinone (GO:0006121)
